protein C inhibitor-TMPRSS11E complex
Sus scrofa, Gene Ontology annotations

A heterodimeric protein complex that contains protein C inhibitor (SERPINA5) and transmembrane protease serine 11E (TMPRSS11E); formation of the complex inhibits the serine protease activity of transmembrane protease serine 11E.

Identifier: GO:0036025
Synonyms: PCI-TMPRSS11E complex; plasma serine protease inhibitor-TMPRSS11E complex; protein C inhibitor-transmembrane protease serine 11E complex; serpin A5-TMPRSS11E complex; SERPINA5-TMPRSS11E complex
Parent terms: is a serine protease inhibitor complex
Aspect: cellular component
Evidence codes: IEA electronic annotation

Genes annotated directly (1):
- SERPINA5 (serpin family A member 5): part of, IEA
